P6.a
Caenorhabditis elegans, WormBase anatomy annotations

descendent cell of P6, anterior

Identifier: WBbt:0006882
Parent terms: is a post-embryonic cell

Genes expressed here (5):
- ceh-6 (Homeobox protein ceh-6): WBPaper00004617
- cki-1 (Cyclin-dependent kinase inhibitor 1): WBPaper00003201
- nlp-26 (Neuropeptide-Like Protein): WBPaper00059670
- pig-1 (Maternal embryonic leucine zipper kinase): uncertain, WBPaper00027680
- ref-2 (Zinc finger transcription factor ref-2): WBPaper00005355
